Organism: Homo sapiens
Source: Harmonizome dataset COMPARTMENTS Text-mining Protein Localization Evidence Scores
Set type: cellular component
Association: protein-cellular component associations from automated text-mining of biomedical literature
Measurement: association by text-mining

Genes (17):
CCNA2 FBXO5 GMNN CDT1 CDK2 CDC6 H2BC9 H2BC26 H2BC18 H2BC5 H2BC7 H2BC4 H2BC1 CDC20 PLK1 RB1 CDK1

Set: cyclin a2-cdk2 complex
A protein complex consisting of cyclin A2 and cyclin-dependent kinase 2 (CDK2). Cyclins are characterized by periodicity in protein abundance throughout the cell cycle. Cyclin-dependent kinases represent a family of serine/threonine protein kinases that become active upon binding to a cyclin regulatory partner. (Gene Ontology, GO_0097124)
